Gene list: root cap
Species: Homo sapiens
Database: Harmonizome dataset TISSUES Text-mining Tissue Protein Expression Evidence Scores
Description: A thimble-shaped group of cells found at the tip of roots; it functions to protect the meristem. (BRENDA Tissue and Enzyme Source Ontology, BTO_0000039)
Set type: tissue
Association: protein-tissue associations from automated text-mining of biomedical literature
Measurement: association by text-mining

Genes (65):
- ACTBL2 (actin beta like 2)
- GUSB (glucuronidase beta)
- SPEG (striated muscle enriched protein kinase)
- PAPSS1 (3'-phosphoadenosine 5'-phosphosulfate synthase 1)
- RCC2 (regulator of chromosome condensation 2)
- CALM3 (calmodulin 3)
- CALM2 (calmodulin 2)
- CALM1 (calmodulin 1)
- GMDS (GDP-mannose 4,6-dehydratase)
- MPG (N-methylpurine DNA glycosylase)
- ARL2 (ARF like GTPase 2)
- SLC20A1 (solute carrier family 20 member 1)
- RBMS2 (RNA binding motif single stranded interacting protein 2)
- ZMIZ1 (zinc finger MIZ-type containing 1)
- AGPS (alkylglycerone phosphate synthase)
- SUGP1 (SURP and G-patch domain containing 1)
- POU3F3 (POU class 3 homeobox 3)
- GANAB (glucosidase II alpha subunit)
- LSM4 (LSM4 homolog, U6 small nuclear RNA and mRNA degradation associated)
- POTEI (POTE ankyrin domain family member I)
- PIAS2 (protein inhibitor of activated STAT 2)
- LAX1 (lymphocyte transmembrane adaptor 1)
- GANC (glucosidase alpha, neutral C)
- SLC25A18 (solute carrier family 25 member 18)
- POU3F2 (POU class 3 homeobox 2)
- SLC25A3 (solute carrier family 25 member 3)
- SIX5 (SIX homeobox 5)
- COX5A (cytochrome c oxidase subunit 5A)
- NADK (NAD kinase)
- EIF5A (eukaryotic translation initiation factor 5A)
- CMKLR1 (chemerin chemokine-like receptor 1)
- RBSN (rabenosyn, RAB effector)
- UGDH (UDP-glucose 6-dehydrogenase)
- AGL (amylo-alpha-1,6-glucosidase and 4-alpha-glucanotransferase)
- HVCN1 (hydrogen voltage gated channel 1)
- UGP2 (UDP-glucose pyrophosphorylase 2)
- FPGS (folylpolyglutamate synthase)
- TERF1 (telomeric repeat binding factor 1)
- ATP5MC2 (ATP synthase membrane subunit c locus 2)
- ATN1 (atrophin 1)
- ATP5MC1 (ATP synthase membrane subunit c locus 1)
- PAOX (polyamine oxidase)
- SCP2 (sterol carrier protein 2)
- ARPP21 (cAMP regulated phosphoprotein 21)
- ATP5MC3 (ATP synthase membrane subunit c locus 3)
- EN1 (engrailed homeobox 1)
- PIWIL1 (piwi like RNA-mediated gene silencing 1)
- TNFRSF14 (TNF receptor superfamily member 14)
- DNAH8 (dynein axonemal heavy chain 8)
- HMX1 (H6 family homeobox 1)
- S1PR1 (sphingosine-1-phosphate receptor 1)
- GAA (alpha glucosidase)
- DNASE1 (deoxyribonuclease 1)
- SRSF1 (serine and arginine rich splicing factor 1)
- ATP11A (ATPase phospholipid transporting 11A)
- ANXA2 (annexin A2)
- CDKN2A (cyclin dependent kinase inhibitor 2A)
- BACE1 (beta-secretase 1)
- SP7 (Sp7 transcription factor)
- MYB (MYB proto-oncogene, transcription factor)
- G6PC1 (glucose-6-phosphatase catalytic subunit 1)
- GSTM1 (glutathione S-transferase mu 1)
- PTGER4 (prostaglandin E receptor 4)
- FTH1 (ferritin heavy chain 1)
- DDC (dopa decarboxylase)
